Organism: Homo sapiens
Source: miEAA, miRTarBase mature

microRNAs (1):
- hsa-miR-335-5p

microRNA set: PLIN4
